# Dedicator of cytokinesis C-terminal

Organism: Homo sapiens
Source: Harmonizome dataset InterPro Predicted Protein Domain Annotations
Set type: protein domain
Association: protein-protein domain associations by sequence similarity to domain signatures
Measurement: association by computational motif search

Genes (11):
- DOCK1 (dedicator of cytokinesis 1)
- DOCK10 (dedicator of cytokinesis 10)
- DOCK11 (dedicator of cytokinesis 11)
- DOCK2 (dedicator of cytokinesis 2)
- DOCK3 (dedicator of cytokinesis 3)
- DOCK4 (dedicator of cytokinesis 4)
- DOCK5 (dedicator of cytokinesis 5)
- DOCK6 (dedicator of cytokinesis 6)
- DOCK7 (dedicator of cytokinesis 7)
- DOCK8 (dedicator of cytokinesis 8)
- DOCK9 (dedicator of cytokinesis 9)

Link: https://www.ebi.ac.uk/interpro/entry/IPR010703
